Organism: Xenopus tropicalis
Source: Alliance of Genome Resources disease annotations
Evidence codes: IEA electronic annotation

Associated genes (2):
- cog4 (component of oligomeric golgi complex 4): implicated via orthology, IEA based on COG4 (Hsa)
- ctns (cystinosin, lysosomal cystine transporter): implicated via orthology, IEA based on ERS1 (Sce)

Disease: congenital disorder of glycosylation type IIj
A congenital disorder of glycosylation type II that has material basis in an autosomal recessive mutation of the COG4 gene on chromosome 16q22.1.
Identifier: DOID:0070262
Synonyms: carbohydrate deficient glycoprotein syndrome type IIj; CDG2J; CDG IIj; CDGIIj; CDG syndrome type IIj; COG4-CDG
Parent terms: is a congenital disorder of glycosylation type II; is a autosomal recessive disease
